Organism: Homo sapiens
Source: miEAA, miRBase Cluster precursor

microRNAs (2):
- hsa-mir-652
- hsa-mir-3978

microRNA set: chrX 110055329 110082218
